microRNA set: beta-catenin-TCF7L2 complex
Species: Homo sapiens
Database: miEAA, miRPathDB GO Cellular component mature

microRNAs (2):
- hsa-miR-130b-3p
- hsa-miR-155-5p
